Organism: Xenopus laevis
Source: Alliance of Genome Resources disease annotations
Evidence codes: IEA electronic annotation

Associated genes (1):
- trpm6.L (transient receptor potential cation channel, subfamily M, member 6 L homeolog): implicated via orthology, IEA based on TRPM6 (Hsa)

Further genes annotated to more specific terms (73):
cacna1s.S cnnm2.L kcne3.L lox.L scn4a.L kcnj2.S tnf.S gna11.L hjv.S slc40a1.L rragd.L alpl.L pstpip1.L fgf2.L fxyd2.L slc39a4.S clcn5.L cldn16.S gnas.L slc39a14.L phex.L fth1.S gna11.S scn4a.S gnas.S
mocs1.L rragd.S kcne3.S stx16.L hjv.L casr.S atp7b.L fam20c.L gphn.L fgf23.2.S atp7b.S fth1.L hamp.S mocs3.L alas2.S slc30a10.L fgf23.2.L fxyd2.S slc34a3.L fgf23.L tnf.L slc40a1.S cldn19.L tf.S slc39a14.S
hamp.L phex.S cp.L slc34a3.S pstpip1.S mocs2.L fgf23.S tf.L alas2.L gphn.S cnnm2.S lox.S egf.L kcnj2.L cldn19.S bmp2.L stx16.S alpl.S fam20c.S cacna1s.L slc30a10.S fgf2.S bmp2.S

Disease: metal metabolism disorder
An inherited metabolic disorder that involves metabolic disturbances in the processing or distribution of dietary minerals.
Identifier: DOID:896
Synonyms: inborn metal metabolism disorder; Metal Metabolism, Inborn Error; Metal Metabolism, Inborn Errors
Parent terms: is a inherited metabolic disorder
Child terms with annotated genes: acrodermatitis enteropathica (1); atransferrinemia (2); primary hypomagnesemia (11); hypermanganesemia with dystonia (4); autosomal dominant hypocalcemia (3); molybdenum cofactor deficiency (5); familial periodic paralysis (8); hypophosphatasia (2); Menkes disease (2); hemochromatosis (14); pseudohypoparathyroidism (4); Wilson disease (3); Hyperzincemia and Hypercalprotectinemia (2); Familial Hypophosphatemia (13)
